Disease: PROSTATE CANCER, HEREDITARY, 1
Species: Homo sapiens
Database: DisGeNET, all sources
UMLS: C4722327
Class: Neoplastic Process

Score 0.3 or more (60):
RNASEL, ARHGAP6, ATM, BCL2, CASP8, CDH1, CDKN1B, CHD3, DNMT3B, DOCK2, TOR1A, MECOM, HLA-DOA, INCENP, ITGB8, MBNL1, MMP14, MYO9B, PAX9, POU2F2, MAP2K1, TCF4, TCF7L2, MAD1L1, PPFIBP2,
BCAS1, MBD2, ADGRG1, DENND4B, BCL2L11, TSHZ1, HOXB13, CHEK2, KDM2A, LARP4B, TTC28, B3GAT1, HAUS6, BLTP3A, RNF43, RNLS, EMSY, KNL1, FBRSL1, PKNOX2, RFX7, SUGCT, ATAT1, MOB2, CDCA7,
COL23A1, RASSF3, DUBR, OACYLP, MEIS1-AS3, LINC03103, RNU6-148P, RNU6-491P, RN7SKP114, RNU6-456P

Score below 0.1, mostly text-mined (2):
HPCX, RGS8
